microRNA set: negative regulation of protein secretion
Species: Mus musculus
Database: miEAA, miRPathDB GO Biological process mature

microRNAs (5):
mmu-miR-151-3p, mmu-miR-1a-3p, mmu-miR-206-3p, mmu-miR-378b, mmu-miR-463-3p
